neutral amino acid transport
Sus scrofa, Gene Ontology annotations

The directed movement of neutral amino acids, amino acids with no net charge, into, out of or within a cell, or between cells, by means of some agent such as a transporter or pore.

Identifier: GO:0015804
Parent terms: is a amino acid transport
Child terms with annotated genes: beta-alanine transport (2); asparagine transport (4); L-glutamine transport (8); L-cystine transport (5); glycine transport (13); isoleucine transport (1); L-leucine transport (6); proline transport (7); threonine transport (1); valine transport (2); alanine transport (12); serine transport (6); L-cysteine transport (2)
Aspect: biological process
Evidence codes: IBA biological aspect of ancestor; IEA electronic annotation

Genes annotated directly (4):
- SLC43A1 (solute carrier family 43 member 1): involved in, IBA; IEA
- SLC43A2 (solute carrier family 43 member 2): involved in, IBA
- SLC6A19 (solute carrier family 6 member 19): involved in, IBA
- SLC7A8 (solute carrier family 7 member 8): involved in, IBA; IEA

Genes annotated directly: involved in, IEA (11):
SLC25A13 SLC7A5 SLC38A2 SLC1A2 SLC7A10 SLC38A5 SLC1A6 SLC6A15 SLC1A5 SLC1A7 SLC1A3

Further genes annotated to more specific terms (29):
- SLC6A20 (solute carrier family 6 member 20)
- SFXN1 (sideroflexin 1)
- SLC36A4 (solute carrier family 36 member 4)
- SLC7A11 (solute carrier family 7 member 11)
- SLC6A5 (solute carrier family 6 member 5)
- SLC38A6 (solute carrier family 38 member 6)
- SLC7A13 (solute carrier family 7 member 13)
- SLC1A1 (solute carrier family 1 member 1)
- SLC38A7 (solute carrier family 38 member 7)
- SLC36A2 (solute carrier family 36 member 2)
- SLC6A7 (solute carrier family 6 member 7)
- SLC36A3 (solute carrier family 36 member 3)
- MFSD12 (major facilitator superfamily domain containing 12)
- SFXN2 (sideroflexin 2)
- SLC38A1 (solute carrier family 38 member 1)
- SLC6A17 (solute carrier family 6 member 17)
- SLC3A1 (solute carrier family 3 member 1)
- SLC6A6 (solute carrier family 6 member 6)
- SLC36A1 (solute carrier family 36 member 1)
- SLC25A38 (solute carrier family 25 member 38)
- LLGL2 (LLGL scribble cell polarity complex component 2)
- SLC1A4 (solute carrier family 1 member 4)
- CTNS (cystinosin, lysosomal cystine transporter)
- SLC38A9 (solute carrier family 38 member 9)
- SLC38A3 (solute carrier family 38 member 3)
- SLC32A1 (solute carrier family 32 member 1)
- SLC6A14 (solute carrier family 6 member 14)
- SLC7A4 (solute carrier family 7 member 4)
- SFXN3 (sideroflexin 3)
